# THAP12 (THAP domain containing 12)

Organism: Homo sapiens
Source: ChEA3 tissue library, upper GI
Content: genes co-expressed with the factor in samples of this tissue

Co-expressed genes (300):
NYAP1 KRT18P36 RP11-240B13.2 RPL5P27 SGO1P2 RP11-71H17.1 MRGPRX1 SUMO1P1 RP11-255M6.1 MEMO1P3 LGI3 PAQR9 EEF1A1P8 MRGPRX2 CLEC2L RP11-435F17.1 PDCL3P6 RP11-85G20.1 PRELID1P1 RP11-94D20.1 IGF2BP3 YES1 RPL23AP85 SIRPB2 SERPINH1
LHX2 CRCP RP11-550F7.1 EEF1A1P17 UTP4 ARPC1B SHOX2 PARL PUF60 RFC3 CBLN3 KBTBD11 PRKXP1 RPL14P3 RPS4XP14 FAM3C2P PTBP1 ADNP CTLA4 EEF1A1P19 ACTBP11 BAZ1B MRPL24 ANLN AC013470.6
PEDS1-UBE2V1 RP11-290L7.3 ICE1 GMPS MTCO1P15 DTX1 TMEM198 RP11-1109M24.14 LL0XNC01-116E7.5 RP11-30L15.4 AGPS PPIAP13 NALF2 MYH1 APMAP SF3B3 SHLD2P1 RP11-466F5.9 DBF4 CCT3 SAMD5 CYP24A1 FADS1 PRPS2 CSE1L
ALYREF AXIN1 EIF4BP6 NONO ZFP91-CNTF IPO4 USP9YP30 HSPA5 RACGAP1 SCRT1 RP11-345J13.1 CTD-2542C24.2 ANAPC1 TTC7A IARS1 CTC-209L16.1 POLR2J4 MKI67 RPS3AP23 ZNF469 RFWD3 KRTAP4-1 POTEF ELAVL2 TGFBI
SMOX CTAGE7P ZRANB3 XRCC5 EEF1B2P4 RPL30P3 HNRNPK ZNF660 CCNB1IP1 RP11-45P15.2 RAE1 RPS4XP18 HSPD1 Z83313.1 AC011742.5 RASSF9 XRN2 C18orf63 ZNF646 RPL17P3 USP9YP12 SNRPFP1 GDI2 SNRPD2P1 YWHAZP4
SLC3A2 ZW10 RPL8 AC079753.4 PPT1 ANXA2P1 HOXD13 PFN1 SETX FAM120A YBX1 MSN FSCN1 USH1G RP11-508N12.3 PRNP AC005019.2 SEPTIN8 SMS TOP3A PLK1 MCM7 EEF1A1P26 MCM4 HNRNPA3P12
PRSS23 HORMAD1 SECTM1 YWHAG CENPA HDGF ATIC TOP1MT CAPRIN1 NECAB2 PELP1 AADACP1 CCT6A HMGA1P1 GAPDHP65 PLAGL2 EEF1A1P29 ACTBP2 XRCC6P2 RP11-244F12.1 LMNB1 RAD21 TPX2 GUSB VAX2
SNRPB RP11-989E6.13 PPP3R1 SLC9A3P2 PWP2 ATRN STAMBP PAX4 MMP10 PSME2P2 VAV2 YBX1P2 ADAR HMX1 EEF1A1P16 HSPD1P5 CTNNBL1 ERH ACTBP1 DNAJA1 NEK2P4 IQCJ-SCHIP1 CS ULBP3 RP11-630I5.1
CCT5P2 HNRNPA1P8 HOXD11 CCT5 CENPS-CORT KRT9 SSTR5 KRT8P18 RP11-61N20.3 USB1 PDIA3 DNAJA1P3 FASLG AL021546.6 PPP1R10 EEF1G ACTG1P15 AC011290.5 SMARCC1 RGPD6 RGS20 EIF4A1P10 FAM8A1 SETP3 GJA3
EIF4H GAPDHP21 RPS4XP6 SH2D2A TEX19 VSTM5 YWHAZP2 HSPE1-MOB4 KIRREL1 MYBL2 ELFN2 MAPRE1 ACTL8 XPOT CTD-2033A16.2 HSPA14 GAPDHP58 ADORA2B OLA1P1 VOPP1 HNRNPM KLK14 ACTG1P19 RP11-447H19.1 ZNF48
ZNF488 NT5C3AP1 RP11-69M1.3 PHGDH CDK2 TLX1 AJUBA MT-CO1 LAPTM4B SSU72L2 CAV1 TAF4 SLC7A5 AC097711.1 TOMM34 NAA50 ZNF572 TUBB2BP1 UNC13D CTC-512J14.7 PCDHB15 SRP9P1 ZNF890P SP1 GPBP1
RP11-500M8.7 PRPS1P2 CTD-2313D3.1 CTPS1 PTGFRN XRCC6P5 RPS2P5 ZNF146 RP11-124G5.1 DHX9 HSP90AB1 ARFGAP1 SSU72L5 ERP44 DSCC1 POTEKP RP11-452N17.1 RP11-598P20.3 CCT2 UBE2SP1 RPL31P28 G3BP1 RP11-104D3.2 ACTG1P11 ACTG1P2
